Organism: Homo sapiens
Source: miEAA, miRPathDB GO Cellular component mature

microRNAs (3):
hsa-miR-222-3p, hsa-miR-30c-5p, hsa-miR-4777-3p

microRNA set: eukaryotic translation initiation factor 2 complex
